Disease: Right Ventricle Hypoplasia
Species: Homo sapiens
Database: Rat Genome Database disease ontology annotations
Identifier: DOID:9004971
Synonyms: hypoplasia of the right ventricle; Isolated hypoplasia of the right ventricle; Isolated right ventricular hypoplasia; right ventricular hypoplasia
Parent terms: is a congenital heart disease
Evidence codes: EXP inferred from experiment

Genes annotated directly (1):
- BMP2 (bone morphogenetic protein 2): EXP from CTD PMID:29800642
